Relations of Homo sapiens SDK2 in curated interaction databases, through Pathway Commons

SDK2 interacts with ADAM17 (IntAct/BioGRID) [PMID 28514442, 33961781]; AFDN (BioGRID) [PMID 34079125]; BRCA1 (BioGRID) [PMID 22990118]; BRICD5 (BioGRID) [PMID 33961781]; BRK1 (BioGRID) [PMID 33961781]; CD9 (IntAct) [PMID 26686862]; CEACAM21 (IntAct/BioGRID) [PMID 26186194, 28514442, 33961781]; CEACAM8 (BioGRID) [PMID 33961781]; CFTR (IntAct) [PMID 36012204]; CLU (IntAct/BioGRID) [PMID 28514442, 33961781]; CSTL1 (BioGRID) [PMID 33961781]; CTLA4 (BioGRID) [PMID 33961781]; FADD (IntAct/BioGRID) [PMID 30561431]; FBXO2 (BioGRID) [PMID 33961781]; GJA1 (BioGRID) [PMID 34079125]; GPIHBP1 (BioGRID) [PMID 33961781]; HCRTR2 (BioGRID) [PMID 33961781]; IL13RA2 (IntAct/BioGRID) [PMID 28514442, 33961781]; KCNK3 (IntAct) [PMID 36012204]; KRAS (BioGRID) [PMID 34079125]; LGALS1 (BioGRID) [PMID 33961781]; LGALS3 (IntAct/BioGRID) [PMID 26186194, 28514442, 33961781]; LGALS7 (BioGRID) [PMID 33961781]; LGALS7B (BioGRID) [PMID 33961781]; LY86 (BioGRID) [PMID 33961781].
SDK2 interacts with LYN (BioGRID) [PMID 34079125]; OCLN (BioGRID) [PMID 34079125]; PCDHGB1 (IntAct/BioGRID) [PMID 28514442, 33961781]; PDZK1 (IntAct) [PMID 29144123, 30126976]; PVR (BioGRID) [PMID 33961781]; RAB11A (BioGRID) [PMID 34079125]; RAET1E (IntAct/BioGRID) [PMID 28514442, 33961781]; RBX1 (BioGRID) [PMID 30349055]; RHOB (BioGRID) [PMID 34079125]; RYK (BioGRID) [PMID 33961781]; SIGLECL1 (IntAct/BioGRID) [PMID 28514442, 33961781]; SRPK2 (BioGRID) [PMID 26167880]; STX7 (BioGRID) [PMID 34079125]; TACSTD2 (BioGRID) [PMID 33961781]; TAFA5 (BioGRID) [PMID 33961781]; TANK (IntAct/BioGRID) [PMID 30561431]; TMEM30B (IntAct/BioGRID) [PMID 28514442, 33961781]; TNFAIP3 (IntAct/BioGRID) [PMID 30561431]; TSPAN15 (IntAct) [PMID 26686862]; TSPAN5 (IntAct) [PMID 26686862]; USP7 (BioGRID) [PMID 36243803]; VCAM1 (BioGRID) [PMID 33961781]; VMAC (IntAct/BioGRID) [PMID 32296183]; VPS13A (BioGRID) [PMID 33961781]; XKR4 (BioGRID) [PMID 33961781].
SDK2 interacts with ZSCAN18 (BioGRID) [PMID 33961781].